microRNA set: double-strand break repair via break-induced replication (GO:0000727)
Species: Mus musculus
Database: miEAA, GO Annotations indirect mature

microRNAs (31):
mmu-miR-101c, mmu-miR-10a-5p, mmu-miR-10b-5p, mmu-miR-1195, mmu-miR-1199-5p, mmu-miR-1251-5p, mmu-miR-136-5p, mmu-miR-17-5p, mmu-miR-1894-5p, mmu-miR-1930-5p, mmu-miR-1b-3p, mmu-miR-201-5p, mmu-miR-212-5p, mmu-miR-24-3p, mmu-miR-2861, mmu-miR-290a-5p, mmu-miR-292a-5p, mmu-miR-296-3p, mmu-miR-298-5p, mmu-miR-301b-3p, mmu-miR-3089-5p, mmu-miR-3091-3p, mmu-miR-3108-5p, mmu-miR-337-3p, mmu-miR-339-5p,
mmu-miR-3961, mmu-miR-692, mmu-miR-706, mmu-miR-709, mmu-miR-804, mmu-miR-876-5p
